Organism: Homo sapiens
Source: Harmonizome dataset Pathway Commons Protein-Protein Interactions
Set type: interacting protein
Association: protein-protein associations from low-throughput or high-throughput protein-protein interaction data
Measurement: association by data aggregation

Genes (889):
AAK1, AAMP, ABCC2, ACAT1, ACTA2, ACTB, ACTBL2, AGER, AGL, AGO1, AGO2, AGO3, AHCY, AHSA1, AIFM1, AKT1, ALB, ALDH1B1, ALDH3A2, ALYREF, AMPD1, ANAPC1, ANGPT1, ANGPT4, ANK2,
ANKFY1, ANXA4, APLP2, APOBEC3B, APP, AR, ARG1, ATF3, ATG16L1, ATG3, ATG4A, ATG4B, ATG7, ATP1A1, ATP5F1A, ATP5F1B, ATP5PF, ATP6V1G2, AZGP1, BAG4, BANP, BCL2A1, BCL2L2-PABPN1, BCL3, BEND5,
BIRC3, BRCA1, BRMS1, BTRC, BUB3, C18orf32, C1orf52, C1QBP, C4BPA, CAD, CALR, CANX, CAPZB, CARM1, CASP8, CCT2, CCT3, CCT4, CCT5, CCT6A, CCT7, CCT8, CD40, CD40LG, CD82,
CDC5L, CDK9, CDSN, CEBPB, CFL1, CFLAR, CHEK1, CHTOP, CHUK, CIZ1, CKAP4, CKB, CLINT1, CLTC, CLTCL1, CLU, COMMD1, COMMD10, COMMD2, COMMD3, COMMD4, COMMD5, COMMD6, COMMD7, COMMD8,
COMMD9, COPB1, COPB2, COPS5, COPS6, CORO1C, COXFA4, CPAP, CPSF6, CSNK2A1, CSNK2A2, CSTA, CSTB, CTNNB1, CTPS1, CTSA, CUL1, CUL3, CUL4A, CUL4B, CUL5, CUL9, CXCL10, CYP2C8, DAP3,
DARS1, DAZAP1, DCUN1D1, DDX1, DDX17, DDX20, DDX21, DDX24, DDX3X, DDX41, DDX46, DDX5, DENND3, DGAT2L7P, DHX15, DHX30, DHX36, DHX8, DHX9, DLAT, DLD, DLST, DNAJA1, DNAJA2, DNAJC10,
DNAJC7, DOCK7, DOK1, DOK7, DPF1, DPF2, DPF3, DSG1, DSG4, DSP, DST, DUT, DYNC1H1, DYNC1LI1, E2F1, EBNA1BP2, EEF1A1, EEF1A2, EEF1B2, EEF1D, EEF1G, EEF2, EFTUD2, EIF2AK2, EIF4A1,
EIF5A, EIF5A2, ELAVL1, ELF1, ELF3, ENO1, ENO2, EP300, EPO, EPOR, EPRS1, ERC1, ERCC6, ERH, ESR1, ETS1, EWSR1, EXOSC2, EXOSC3, F8, FAM91A1, FASN, FAU, FBXW11, FLG,
FLG2, FLNB, FLNC, FOS, FOXK1, FOXK2, FTO, FTSJ3, FUS, FYCO1, G3BP1, G3BP2, GABARAP, GABARAPL2, GAPDH, GARS1, GART, GFAP, GGH, GLG1, GLO1, GLUL, GM2A, GMDS, GMPS,
GPC6, GPI, GRB14, GRB2, GRWD1, GSK3B, GSTP1, GTF2I, GTF3C3, GTPBP4, GUCY2F, H1-10, H1-2, H2AC4, H2BC13, H2BC21, H4C6, HACD3, HADHA, HADHB, HDAC1, HDAC2, HDAC3, HDAC4, HDAC5,
HERC2, HIF1AN, HMGA1, HMGA2, HMGB1, HMGB2, HNRNPA0, HNRNPA1, HNRNPA2B1, HNRNPA3, HNRNPAB, HNRNPC, HNRNPCL1, HNRNPD, HNRNPDL, HNRNPF, HNRNPH1, HNRNPH2, HNRNPH3, HNRNPK, HNRNPL, HNRNPM, HNRNPR, HNRNPU, HNRNPUL1,
HNRNPUL2, HSD17B10, HSP90AA1, HSP90AA2P, HSP90AB1, HSP90AB2P, HSP90B1, HSPA1B, HSPA1L, HSPA4, HSPA4L, HSPA5, HSPA6, HSPA7, HSPA8, HSPA9, HSPB1, HSPD1, HSPE1, HSPH1, HTT, HUWE1, HYOU1, IARS1, IFNGR1,
IGF2BP1, IGF2BP3, IKBKB, IKBKG, IL12B, IL12RB1, IL18, IL18R1, IL18RAP, IL1A, IL1B, IL1R1, IL1RAP, IL23A, IL23R, IL2RA, ILF2, ILF3, IMPDH2, INTS3, IPO5, IQCB1, IQGAP2, IQSEC1, IRAK1,
IRF1, IRF2, IRF8, IRF9, IRGQ, IRS4, ITGAM, ITGB2, ITGB3BP, JAK2, JAKMIP1, JUP, KARS1, KAT5, KCNH2, KEAP1, KHDRBS1, KHSRP, KLF5, KLHL12, KPNA2, KPNA3, KRT1, KRT10, KRT13,
KRT14, KRT16, KRT2, KRT24, KRT27, KRT3, KRT31, KRT33B, KRT35, KRT5, KRT6A, KRT6B, KRT6C, KRT71, KRT75, KRT76, KRT77, KRT78, KRT80, KRT82, KRT85, KRT9, KYAT3, LANCL1, LARP1,
LCK, LGALS3BP, LIN7A, LPAR1, LPAR2, LPAR3, LRPPRC, LRRC15, LRRC47, LTV1, LUC7L2, LYAR, LYL1, LYN, MAP1A, MAP1B, MAP1LC3A, MAP1LC3B, MAP1S, MAP3K8, MAP4, MAP7D1, MAPK1, MAPK11, MAPK14,
MAPK3, MARS1, MAT2A, MATR3, MCC, MCCC2, MCM3, MDH2, MEN1, MIF, MMP2, MOV10, MPP2, MRPS11, MRPS14, MRPS22, MSH6, MTAP, MTHFD1, MTHFD1L, MTIF2, MTOR, MTPN, MXD3, MYBBP1A,
MYCBP2, MYD88, MYO1B, NAP1L1, NAP1L4, NBR1, NCBP1, NCF1, NCOA1, NCOA3, NCOA5, NCOA6, NCOR1, NCOR2, NEDD4, NEK1, NEK9, NFKB2, NFKBIA, NFKBIB, NFKBIE, NFKBIZ, NFRKB, NGF, NGFR,
NIPSNAP1, NIPSNAP2, NKRF, NME1, NOC3L, NOM1, NONO, NOP2, NOTCH1, NPM1, NR3C1, NR4A1, NSMAF, NUCLEOLIN, NUDT1, NUDT21, NUP210, NUP214, NUP88, OAT, P4HB, PABPC1, PABPC4, PABPN1, PACS1,
PAICS, PAIP2, PALS2, PARP1, PAWR, PCBD1, PCMT1, PCNA, PDCD11, PDCD2, PDCD6, PDCD6IP, PDGFRB, PDHB, PDIA3, PDIA6, PDXK, PEBP1, PEF1, PELP1, PFN1, PFN2, PHB1, PHB2, PHF10,
PHGDH, PIK3CA, PIK3R1, PIK3R2, PIK3R3, PKM, PKP1, PLD3, PLEC, PLOD1, PLOD3, PLRG1, PLS3, PML, POFUT2, POLR1A, POLR1B, POLR1D, POLR1E, POLR1G, POLR2A, POLR2E, POLR2H, POLR2L, POU2F2,
PPA1, PPIA, PPME1, PPP1CC, PPP2R1A, PPP3CB, PPP4C, PRDX1, PRDX2, PRDX3, PRDX4, PRDX6, PRKACA, PRKAR2A, PRKCA, PRKCB, PRKCD, PRKCE, PRKCG, PRKCH, PRKCI, PRKCQ, PRKCZ, PRKDC, PRMT1,
PRPF19, PRPF38B, PRPF39, PRPF6, PRPF8, PRPH, PSMA1, PSMA2, PSMA3, PSMA4, PSMA5, PSMA6, PSMA7, PSMA8, PSMB1, PSMB10, PSMB2, PSMB3, PSMB4, PSMB5, PSMB6, PSMB7, PSMB8, PSMB9, PSMC1,
PSMC2, PSMC3, PSMC4, PSMC5, PSMC6, PSMD1, PSMD10, PSMD11, PSMD12, PSMD13, PSMD14, PSMD2, PSMD3, PSMD4, PSMD5, PSMD6, PSMD7, PSMD8, PSMD9, PSME1, PSME2, PSME3, PSME4, PSMF1, PSPC1,
PTBP1, PUF60, PURA, PWP1, PYGL, RAB11FIP5, RAE1, RAN, RANBP2, RANBP6, RASAL2, RASSF1, RASSF5, RBBP4, RBBP6, RBM12B, RBM14, RBM15, RBM15B, RBM22, RBM28, RBM3, RBM34, RBM39, RBM4B,
RBMX, RBMXL2, RCBTB1, RCC2, RCN2, REL, RELA, RELB, RFC1, RFC2, RFC4, RGS14, RIPK1, RNPS1, RO60, RPL10, RPL10A, RPL10L, RPL11, RPL12, RPL13, RPL13A, RPL14, RPL15, RPL18,
RPL18A, RPL19, RPL21, RPL22, RPL23, RPL23A, RPL24, RPL27, RPL28, RPL3, RPL30, RPL31, RPL34, RPL35A, RPL36, RPL38, RPL4, RPL5, RPL6, RPL7, RPL7A, RPL8, RPLP0, RPLP1, RPLP2,
RPS10, RPS11, RPS13, RPS14, RPS15A, RPS16, RPS17, RPS18, RPS19, RPS2, RPS20, RPS23, RPS24, RPS25, RPS3, RPS4X, RPS5, RPS6, RPS6KA5, RPS7, RPS8, RPS9, RPTN, RRP1, RSF1,
RSL1D1, RTCB, RTRAF, RUVBL1, RUVBL2, RXRA, S100A12, S100A9, S100B, SAA1, SAFB, SAFB2, SAMHD1, SDHA, SEC23A, SEC23B, SEC24B, SEC24C, SEC61A1, SERBP1, SERPINA3, SERPINB3, SERPINH1, SET, SF1,
SF3A1, SF3B3, SF3B4, SFPQ, SHMT1, SIN3A, SIRT1, SKP1, SLC16A1, SLC1A2, SLC25A13, SLC25A3, SLC25A5, SLC25A6, SMARCA4, SMARCB1, SMARCC1, SMARCC2, SMC1A, SNRNP200, SNRNP27, SNRNP70, SNRPA, SNRPB, SNRPC,
SNRPD1, SNRPD2, SNRPD3, SNRPE, SNRPF, SNRPG, SOCS3, SP1, SPAG9, SPI1, SPPL2A, SPTAN1, SPTBN1, SQSTM1, SRC, SRF, SRP9, SRPX, SRRM2, SRRT, SRSF1, SRSF10, SRSF11, SRSF2, SRSF3,
SRSF4, SRSF5, SRSF7, SRSF9, SSB, SSBP1, SSR4, STAT3, STAT4, STAT5A, STAT6, STBD1, STIP1, STK3, STK4, STRAP, STRBP, SUMO1, SYK, SYNCRIP, TAB2, TAF15, TARDBP, TBC1D2B, TBK1,
TCP1, TDP2, TECR, TEK, TFG, TGM1, TGM3, THOC6, TIA1, TIAL1, TIMM50, TMC1, TMEM160, TNF, TNFRSF1A, TNFSF11, TNIP1, TNIP2, TNIP3, TNRC6B, TOP1, TP53, TP53BP1, TP63, TPR,
TRA2A, TRADD, TRAF1, TRAF2, TRAF6, TRAP1, TRIM21, TRIM28, TRIM41, TRIM45, TRIP4, TSC22D3, TSLIG3A, TSR2, TTBK2, TTN, TUBA1C, TUBA3C, TUBA4A, TUBB, TUBB1, TUBB2A, TUBB4B, TUFM, TUT4,
TXN, TYK2, U2AF1, U2AF2, UBA5, UBA52, UBC, UBE2D3, UBE2K, UBE2L3, UNC5CL, UNC80, VIM, VPS4A, VSIG8, WBP2, WDR48, WDR5, WDR62, WDR77, XPNPEP3, XPO1, XRCC5, XRCC6, XRN2,
YAE1, YBX1, YBX3, YLPM1, YWHAE, YWHAQ, YWHAZ, YY1, ZBTB9, ZCCHC8, ZFP36, ZNF207, ZNF326, ZNF638

Gene set: NFKB1
nuclear factor of kappa light polypeptide gene enhancer in B-cells 1. This gene encodes a 105 kD protein which can undergo cotranslational processing by the 26S proteasome to produce a 50 kD protein. The 105 kD protein is a Rel protein-specific transcription inhibitor and the 50 kD protein is a DNA binding subunit of the NF-kappa-B (NFKB) protein complex. NFKB is a transcription regulator that is activated by various intra- and extra-cellular stimuli such as cytokines, oxidant-free radicals, ultraviolet irradiation, and bacterial or viral products. Activated NFKB translocates into the nucleus and stimulates the expression of genes involved in a wide variety of biological functions. Inappropriate activation of NFKB has been associated with a number of inflammatory diseases while persistent inhibition of NFKB leads to inappropriate immune cell development or delayed cell growth. Two transcript variants encoding different isoforms have been found for this gene. [provided by RefSeq, Sep 2009] (NCBI Entrez Gene Database, 4790)
Link: http://www.ncbi.nlm.nih.gov/gene/4790
